# glutamatergic neuron

Organism: Danio rerio
Source: ZFIN single-gene phenotypes, by affected structure or process
Aspect: zebrafish anatomy

Genes whose perturbation gives this phenotype (7):
- bud13 (BUD13 homolog): (decreased amount) bud13<ya103/ya103>; nns9Tg; ot1Tg ZDB-PUB-180704-7
- clpb (ClpB family mitochondrial disaggregase): (increased amount) nns1Tg + MO2-clpb ZDB-PUB-150205-8
- gata2a (GATA binding protein 2a): (increased amount) gata2a<um27/um27> ZDB-PUB-180418-32
- glrx2 (glutaredoxin 2): (decreased amount) WT + MO1-glrx2 ZDB-PUB-111206-8
- lmx1ba (LIM homeobox transcription factor 1, beta a): (decreased distribution) lmx1ba<mw80/mw80> ZDB-PUB-160825-11; (decreased amount) lmx1ba<mw80/mw80> ZDB-PUB-160825-11
- lmx1bb (LIM homeobox transcription factor 1, beta b): (decreased distribution) lmx1bb<jj410/jj410>; su1Tg ZDB-PUB-160825-11; (decreased amount) lmx1bb<jj410/jj410> ZDB-PUB-160825-11; (decreased distribution) lmx1bb<jj410/jj410>; nns14Tg; su1Tg ZDB-PUB-160825-11; 3 more
- scn1lab (sodium channel, voltage-gated, type I like, alpha b): (apoptotic process increased occurrence) nns14Tg; nns25Tg + MO2-scn1lab ZDB-PUB-191011-2

Identifier: ZFA:0009290
Synonyms: glutamatergic neurons
Parent terms: is a neuron
